Organism: Homo sapiens
Source: Enrichr library GTEx Tissues V8 2023
Set type: genes expressed above or below average in a tissue or tissue sample
Resource: https://gtexportal.org/home/

Up-regulated or higher (56):
- COL4A4 (collagen type IV alpha 4 chain)
- KCNT2 (potassium sodium-activated channel subfamily T member 2)
- CCDC3 (coiled-coil domain containing 3)
- LRRC17 (leucine rich repeat containing 17)
- ART4 (ADP-ribosyltransferase 4 (inactive) (Dombrock blood group))
- SPINK13 (serine peptidase inhibitor Kazal type 13)
- PLA2G2A (phospholipase A2 group IIA)
- HEYL (hes related family bHLH transcription factor with YRPW motif like)
- CPXM2 (carboxypeptidase X, M14 family member 2)
- TBX18 (T-box transcription factor 18)
- ITGB5 (integrin subunit beta 5)
- LGR6 (leucine rich repeat containing G protein-coupled receptor 6)
- AEBP1 (AE binding protein 1)
- PCOLCE2 (procollagen C-endopeptidase enhancer 2)
- CMKLR1 (chemerin chemokine-like receptor 1)
- TNFRSF11B (TNF receptor superfamily member 11b)
- IZUMO1R (IZUMO1 receptor, JUNO)
- JADE1 (jade family PHD finger 1)
- COL18A1 (collagen type XVIII alpha 1 chain)
- KCNA5 (potassium voltage-gated channel subfamily A member 5)
- IL33 (interleukin 33)
- COL4A1 (collagen type IV alpha 1 chain)
- MFAP4 (microfibril associated protein 4)
- IGFBP7 (insulin like growth factor binding protein 7)
- BGN (biglycan)
- MAP3K7CL (MAP3K7 C-terminal like)
- PPP1R14A (protein phosphatase 1 regulatory inhibitor subunit 14A)
- TRABD2B (TraB domain containing 2B)
- ARL4AP5 (ARF like GTPase 4A pseudogene 5)
- MTHFD1L (methylenetetrahydrofolate dehydrogenase (NADP+ dependent) 1 like)
- TGM2 (transglutaminase 2)
- FRK (fyn related Src family tyrosine kinase)
- THBS2 (thrombospondin 2)
- HAPLN1 (hyaluronan and proteoglycan link protein 1)
- NTF3 (neurotrophin 3)
- FMOD (fibromodulin)
- MEGF6 (multiple EGF like domains 6)
- ANTXR1 (ANTXR cell adhesion molecule 1)
- OMD (osteomodulin)
- CFH (complement factor H)
- ST6GAL2 (ST6 beta-galactoside alpha-2,6-sialyltransferase 2)
- WFDC1 (WAP four-disulfide core domain 1)
- EFEMP1 (EGF-like fibulin extracellular matrix protein 1)
- PLAC9 (placenta associated 9)
- PTGIS (prostaglandin I2 synthase)
- FBLIM1 (filamin binding LIM protein 1)
- VCAN (versican)
- TBXA2R (thromboxane A2 receptor)
- MSC (musculin)
- CSRP2 (cysteine and glycine rich protein 2)
- ASPN (asporin)
- CRIP1 (cysteine rich protein 1)
- TIMP1 (TIMP metallopeptidase inhibitor 1)
- OGN (osteoglycin)
- C1QTNF1 (C1q and TNF related 1)
- FOXS1 (forkhead box S1)

Gene set: Artery - Coronary Female 50-59
